Organism: Xenopus laevis
Source: Alliance of Genome Resources disease annotations
Evidence codes: IEA electronic annotation

Associated genes (1):
- ints1.L (integrator complex subunit 1 L homeolog): implicated via orthology, IEA based on INTS1 (Hsa)

Disease: neurodevelopmental disorder with cataracts, poor growth, and dysmorphic facies
A syndrome that is characterized by impaired intellectual development with absent language and short stature and that has material basis in homozygous mutation in the INTS1 gene on chromosome 7p22.
Identifier: DOID:0070346
Synonyms: INTS1-RELATED CONDITION; NDCAGF
Parent terms: is a syndrome; is a cataract; is a Facies; is a Neurodevelopmental Disorders; is a Growth Disorders
